vein endothelial cell, prostate
Homo sapiens, Human Reference Atlas ASCT+B tables

Located in: blood vessel endothelium
Organ: prostate
References: doi:10.1002/path.5751

Gene markers (3):
PECAM1, SELP, CSF3
